Organism: Homo sapiens
Source: Harmonizome dataset DISEASES Text-mining Gene-Disease Association Evidence Scores
Set type: disease
Association: gene-disease associations from automated text-mining of biomedical literature
Measurement: association by text-mining

Genes (66):
- CD34 (CD34 molecule)
- CALD1 (caldesmon 1)
- F8 (coagulation factor VIII)
- HBA1 (hemoglobin subunit alpha 1)
- HBA2 (hemoglobin subunit alpha 2)
- SSX2 (SSX family member 2)
- NAB2 (NGFI-A binding protein 2)
- FGF23 (fibroblast growth factor 23)
- CTAG1A (cancer/testis antigen 1A)
- IGF2 (insulin like growth factor 2)
- CTAG1B (cancer/testis antigen 1B)
- SS18 (SS18 subunit of BAF chromatin remodeling complex)
- GRAP (GRB2 related adaptor protein)
- TLE1 (TLE family member 1, transcriptional corepressor)
- BCAS3 (BCAS3 microtubule associated cell migration factor)
- GFAP (glial fibrillary acidic protein)
- MYOG (myogenin)
- MIB1 (MIB E3 ubiquitin protein ligase 1)
- ENO2 (enolase 2)
- STAT6 (signal transducer and activator of transcription 6)
- CREB3L2 (cAMP responsive element binding protein 3 like 2)
- B3GAT1 (beta-1,3-glucuronyltransferase 1)
- TPM4 (tropomyosin 4)
- BDP1 (BDP1 general transcription factor IIIB subunit)
- TP53 (tumor protein p53)
- REN (renin)
- MYOD1 (myogenic differentiation 1)
- CALB2 (calbindin 2)
- IGF1 (insulin like growth factor 1)
- SMTN (smoothelin)
- CD99 (CD99 molecule (Xg blood group))
- MEPE (matrix extracellular phosphoglycoprotein)
- CD68 (CD68 molecule)
- CYS1 (cystin 1)
- NCAM1 (neural cell adhesion molecule 1)
- PAX8 (paired box 8)
- SLC7A5 (solute carrier family 7 member 5)
- SYP (synaptophysin)
- SFRP4 (secreted frizzled related protein 4)
- STC1 (stanniocalcin 1)
- DDIT3 (DNA damage inducible transcript 3)
- MDM2 (MDM2 proto-oncogene)
- SSX1 (SSX family member 1)
- BCL2 (BCL2 apoptosis regulator)
- NGFR (nerve growth factor receptor)
- CDH2 (cadherin 2)
- CASK (calcium/calmodulin dependent serine protein kinase)
- KRT7 (keratin 7)
- MB (myoglobin)
- MLANA (melan-A)
- CDH1 (cadherin 1)
- PCNA (proliferating cell nuclear antigen)
- ALPG (alkaline phosphatase, germ cell)
- ALPP (alkaline phosphatase, placental)
- FRZB (frizzled related protein)
- ALPL (alkaline phosphatase, biomineralization associated)
- TPM3 (tropomyosin 3)
- PITX1 (paired like homeodomain 1)
- SMUG1 (single-strand-selective monofunctional uracil-DNA glycosylase 1)
- GJA1 (gap junction protein alpha 1)
- FSCN3 (fascin actin-bundling protein 3)
- CYLD (CYLD lysine 63 deubiquitinase)
- SST (somatostatin)
- FSCN2 (fascin actin-bundling protein 2, retinal)
- NFIC (nuclear factor I C)
- NFIX (nuclear factor I X)

Gene set: hemangiopericytoma
A soft tissue cancer that is a soft tissue sarcoma and originates in the pericytes in the walls of capillaries. (Human Disease Ontology, DOID_264)
